Organism: Homo sapiens
Source: KEA3, PTMsigDB library
Content: substrates from PTMsigDB

Substrates (22):
WNK1, MAP2K4, CARHSP1, IKBKB, NFKBIA, FOXO3, NDRG1, HTT, CDKN1B, CREB1, PIKFYVE, RICTOR, WNK4, MKNK1, NCSTN, MAPK1, NEDD4L, NDRG2, FBXW7, APBB1, MAPT, SLC2A4

Kinase: SGK1 (serum/glucocorticoid regulated kinase 1)
